Organism: Homo sapiens
Source: ChEA3 tissue library, endocrine glands
Content: genes co-expressed with the factor in samples of this tissue

Co-expressed genes (300):
GPM6A, PRRT2, LRRC69, LCMT2, SIX3, SCIN, DNMT3A, NMD3, DPP6, PLAG1, HS3ST1, PDGFA, ARID3A, PPM1N, AC006509.7, KCNJ3, KLLN, SCYL3, PTGR3, METTL2A, MSR1, PPM1K, CLDN11, SHOX, LPAR4,
ZNF688, RNF152, GFOD1, MED19, HEPACAM, CARMIL1, NPM1P40, ZNF302, NOVA1, RP11-628J14.1, PLEKHA3, CTD-2521M24.4, NCALD, MRPS23, ZNF333, NKX3-1, ZNF26, NEUROD1, ANKS1B, INPP5F, ME2, MIXL1, ZNG1E, CACNA1A, BTN3A2,
B3GNT7, UBE2D4, SOX11, MTHFD2P1, DAAM1, TNFSF13B, RPSAP48, C5orf63, USP8, PHACTR1, MIX23, RP11-113I24.1, PCDHB1, PAN3, ZNF3, ZNF280B, CDIN1, CRB1, GMFB, SCLY, DCD, FAM124A, LRTM1, RP11-154D6.2, ZC3H8,
SLC24A2, PGBD4, RASGEF1B, SLC25A48, NABP1, SLC60A2P1, RP11-38O23.4, MARVELD2, KAT7, SHH, HNRNPA1P54, C16orf54, RP11-354K4.1, AC000367.1, ERCC4, APOOL, FGF23, MYADML, ANKRD1, GBP1P1, RAB12, ATAD3C, RP11-93O17.2, FANCD2, SEZ6,
PCDHGA10, APOBEC3D, TTC39C, BCDIN3D, UBE2N, TRIM41, PRRG3, RP5-928E24.4, EMP2, DIS3L, FAM76A, RP3-499B10.3, MYO15A, MORC2, MORN3, BMPR1B, SPATA4, SLITRK5, PAQR8, GPR85, MARCHF6, RBFOX3, COMMD4, BUB3, VRK3,
EFR3B, CRIPT, ZNF268, SLC13A5, RPS6KA6, MARVELD3, ZNF419, XPNPEP3, MAFF, GABBR2, SINHCAFP3, RPGRIP1, RP11-179A10.2, ZBTB8B, TIMM50, RBM22P2, BTBD7P1, AXL, BTBD9, MTND4LP30, NTNG1, CCDC170, SRGAP1, SLITRK2, ZNF556,
USP27X, ST8SIA1, ZNF793, RHOXF2B, DCUN1D3, LYPD4, GDPGP1, AC005609.2, DEFB108D, OR5AC2, PAXBP1P1, PGAM1P13, RCC2P2, RP1-300I2.3, RP11-167H9.1, RP11-350G8.4, RP11-402G3.6, RP11-402P6.6, RP11-432M8.14, RP13-34L8.7, RP13-359K18.1, SLC2A13P1, FTLP18, KRTAP19-4, OR4C50P,
CYCSP44, MTCO3P4, RP11-348M3.6, RP11-485B17.12, RP11-75N20.2, RP11-796L2.1, OR4C11, NDUFV3, RP11-630H24.4, OR4S1, OR10AG1, HMGN1P32, LLNLF-191E4.2, MTND2P25, ABC12-47043100G14.2, ABC8-43014700C16.1, ABHD17AP7, AC005042.1, AC005626.3, AC005794.1, AC006070.12, AC006133.3, AC006160.8, AC006328.1, AC006335.10,
AC006335.6, AC006366.3, AC006390.4, AC006445.1, AC006499.9, AC006989.2, AC007115.3, AC007322.1, AC007322.5, AC007322.7, AC007742.3, AC007967.2, AC007967.4, AC008622.1, AC008641.1, AC008834.2, AC009121.1, LINC03052, AC009491.2, AC009892.2, AC009947.2, AC009963.4, AC009969.1, AC010086.5, AC010141.6,
AC010141.8, AC010154.2, AC010492.4, AC010518.2, AC010518.3, AC011380.1, AC012005.2, AC012306.2, AC012363.1, AC015818.6, AC016734.1, AC017019.1, AC018902.1, AC022210.1, AC026449.1, AC055866.1, AC063956.1, AC063956.2, AC069499.1, AC073130.2, AC078974.2, AC087499.8, AC087651.1, AC087651.2, AC091304.1,
AC092601.1, AC092628.3, AC097463.2, AC098784.1, AC103563.6, AC104581.1, AC105009.1, AC114755.2, AC126407.1, AC127391.3, AC133104.2, AC137675.1, AF196972.10, AF228730.5, AF254982.2, AL049872.1, AL133475.1, AL135842.1, AL138751.1, AL158839.1, AL162426.1, AL353997.11, AL356135.1, AL645922.1, AP000457.2,
AP000567.27, AP001506.1, AP001888.1, AP006294.2, BPY2, BPY2B, BPY2C, BPY2DP, BTG4P1, BX682235.1, CCND3P2, CDRT15P2, CDY10P, CDY15P, CDY17P, CDY18P, CDY19P, CDY1B, CDY20P, CDY22P, CDY2B, CDY3P, CDY5P, CDY8P, CDY9P

Transcription factor: NEUROD2 (neuronal differentiation 2)
